Stage III Cutaneous Melanoma AJCC v6
Homo sapiens, DisGeNET, all sources

UMLS: C0278882
Class: Neoplastic Process

Score below 0.1, mostly text-mined (24):
BRAF, CTLA4, MT-CO2, MAP2K7, TYR, CD274, CD74, CTAG1B, DNMT3A, DNMT3B, ICAM1, IFNG, IL2, IDO1, MGMT, PTEN, PTGS2, PTGES, FOXP3, LINC00328, CD276, CTAG1A, MIR29C, MTCO2P12
